Gene list: Integrin alpha6-beta1 complex
Species: Homo sapiens
Database: Enrichr library Jensen COMPARTMENTS
Set type: proteins located in a subcellular compartment
Resource: http://compartments.jensenlab.org/

Genes (108):
ADAM2, ADAM21, AGER, ALB, B3GAT1, CCL15, CCL15-CCL14, CCN1, CCN2, CCN3, CD151, CD2, CD4, CD44, CD47, CD58, CD63, CD8A, CD9, CDH1, CLEC1B, CNTN1, CNTN6, COL25A1, CXCL12,
CXCL8, FAP, FCGR3A, FCGR3B, FER, GLIS2, GNG8, GP1BA, GP6, ICAM1, ICAM2, ICAM3, IL1A, IL1B, IL2, IL4R, ITGA1, ITGA2, ITGA2B, ITGA3, ITGA4, ITGA5, ITGA6, ITGA7, ITGAL,
ITGAM, ITGAV, ITGAX, ITGB1, ITGB2, ITGB3, ITGB4, ITGB7, JAM3, LAMA1, LAMA2, LAMA3, LBX1, LGALS3, LIF, LOX, MDK, MMP2, MMP26, MRPL49, MYF5, NAT9, NECTIN3, NTN4, PAX3,
PHYH, PPP1CB, PRPF6, PSMC6, PTCHD3, PTPRC, PXN, RAPGEF3, RNF217-AS1, RPSA, RRAS, SDC1, SELE, SELENBP1, SELL, SELP, SFMBT1, SLC6A7, SPAG9, SYTL1, TNC, TNF, TSPAN1, TSPAN8, TSPAN9,
TUBB4A, UNC13D, VCAM1, VCL, VTN, WNT3, ZP3, ZPBP
